Organism: Xenopus laevis
Source: Alliance of Genome Resources disease annotations
Evidence codes: IEA electronic annotation

Associated genes (2):
- emp2.L (epithelial membrane protein 2 L homeolog): implicated via orthology, IEA based on EMP2 (Hsa)
- emp2.S (epithelial membrane protein 2 S homeolog): implicated via orthology, IEA based on EMP2 (Hsa)

Disease: nephrotic syndrome type 10
A familial nephrotic syndrome characterized by early childhood onset that has material basis in homozygous or compound heterozygous mutation in the EMP2 gene on chromosome 16p13.
Identifier: DOID:0080386
Synonyms: NPHS10
Parent terms: is a autosomal recessive disease; is a familial nephrotic syndrome
